Organism: Danio rerio
Source: ZFIN single-gene phenotypes, by affected structure or process
Aspect: biological process

Genes whose perturbation gives this phenotype (2):
- tardbpa (TAR DNA binding protein a): (disrupted) WT + MO1-tardbpa ZDB-PUB-170505-3
- tardbpb (TAR DNA binding protein b): (disrupted) tardbpb<fh301/fh301> ZDB-PUB-170505-3

Further genes annotated to more specific terms (1):
ctbp2l

Phenotype: presynapse assembly
The aggregation, arrangement and bonding together of a set of components to form a presynapse.
Identifier: GO:0099054
Synonyms: presynapse biogenesis; presynaptic terminal assembly
Parent terms: is a cellular component assembly; is a presynapse organization; part of synapse assembly
Child terms with annotated genes: presynaptic membrane assembly (1)
